Organism: Danio rerio
Source: Alliance of Genome Resources disease annotations
Evidence codes: IEA electronic annotation

Associated genes (4):
- foxi1 (forkhead box i1): implicated via orthology, IEA based on Foxi1 (Mmu)
- foxi3a (forkhead box I3a): implicated via orthology, IEA based on Foxi1 (Mmu)
- foxi3b (forkhead box I3b): implicated via orthology, IEA based on Foxi1 (Mmu)
- slc26a4 (solute carrier family 26 member 4): implicated via orthology, IEA based on SLC26A4 (Hsa), Slc26a4 (Mmu)

Disease: Pendred syndrome
A syndrome characterized by bilateral prelingual sensorineural hearing loss and euthyroid goiter and that has material basis in homozygous or compound heterozygous mutation in the SLC26A4 gene on chromosome 7q.
Identifier: DOID:0060744
Synonyms: autosomal recessive sensorineural hearing impairment and goiter; congenital hypothyroidism due to dyshormonogenesis, 2B; deafness with goiter; genetic defect in thyroid hormonogenesis 2B; Goiter-deafness syndrome; PDS
Parent terms: is a autosomal recessive disease; is a familial thyroid dyshormonogenesis; is a sensorineural hearing loss; is a nodular goiter; is a syndrome
